Gene list: arterial stiffness
Species: Homo sapiens
Database: Harmonizome dataset GAD Gene-Disease Associations
Description: An Arterial stiffness measurement is the information output of a non invasive pulse wave velocity assay. Arterial stiffness is a predictor of cardiovascular mortality (Experimental Factor Ontology, EFO_0004517)
Set type: disease
Association: gene-disease associations curated from genetic association studies
Measurement: genetic association by data aggregation from genome-wide association and other genetic association studies

Genes (9):
COL4A1, NOS3, ADD1, ACE, AGT, AGTR1, ADD3, GNB3, ADD2
